Relations of Homo sapiens DCAF5 in curated interaction databases, through Pathway Commons

DCAF5 interacts with ABT1 (BioGRID) [PMID 33961781]; ARRB1 (IntAct/BioGRID) [PMID 28514442, 33961781]; CCT2 (IntAct/BioGRID) [PMID 26186194, 28514442, 33961781]; CCT3 (IntAct/BioGRID) [PMID 26186194, 28514442, 33961781]; CCT4 (BioGRID) [PMID 33961781]; CCT5 (IntAct/BioGRID) [PMID 28514442, 33961781]; CCT6A (IntAct/BioGRID) [PMID 26186194, 28514442, 33961781]; CCT6B (IntAct/BioGRID) [PMID 26186194, 28514442, 33961781]; CCT7 (IntAct/BioGRID) [PMID 26186194, 28514442, 33961781]; CCT8 (BioGRID) [PMID 33961781]; CENATAC (BioGRID) [PMID 26186194]; CLEC16A (BioGRID) [PMID 36538041]; COPS5 (BioGRID) [PMID 31950832]; COPS6 (IntAct) [PMID 21145461]; CUL4A (IntAct/BioGRID) [PMID 16949367, 16964240, 21145461, 31973889]; CUL4B (IntAct/BioGRID) [PMID 21145461, 31973889, 34026424]; CXorf58 (BioGRID) [PMID 33961781]; DCAF13 (BioGRID) [PMID 33961781]; DCAF4 (BioGRID) [PMID 30945288]; DCLK1 (IntAct/BioGRID) [PMID 32707033]; DCX (BioGRID) [PMID 33961781]; DDA1 (IntAct/BioGRID) [PMID 19295130, 20562859]; DDB1 (IntAct/DIP/BioGRID) [PMID 16949367, 16964240, 19966799, 35271311]; DLX6 (BioGRID) [PMID 33961781]; DNAJC28 (BioGRID) [PMID 33957083].
DCAF5 interacts with DNMT1 (IntAct/BioGRID) [PMID 29691401]; DYRK1A (IntAct) [PMID 35914814]; DYRK2 (IntAct/BioGRID) [PMID 19287380, 32707033]; E2F1 (IntAct/BioGRID) [PMID 29691401]; ELOA2 (BioGRID) [PMID 33961781]; EN1 (BioGRID) [PMID 33961781]; EPB41L5 (IntAct/BioGRID) [PMID 28514442, 33961781]; FGF11 (BioGRID) [PMID 33961781]; FGF14 (BioGRID) [PMID 33961781]; FGFBP1 (BioGRID) [PMID 33961781]; FZR1 (BioGRID) [PMID 33306668]; GATA3 (IntAct/BioGRID) [PMID 35140242]; GGN (BioGRID) [PMID 33961781]; GPBP1L1 (IntAct/BioGRID) [PMID 28514442, 33961781]; GRK5 (BioGRID) [PMID 22952844]; HSPD1 (IntAct/BioGRID) [PMID 26186194, 28514442, 33961781]; L3MBTL3 (IntAct/BioGRID) [PMID 29691401]; LHX4 (BioGRID) [PMID 26186194]; LONP1 (BioGRID) [PMID 33961781]; MAD2L1 (BioGRID) [PMID 33961781]; MAGEA3 (BioGRID) [PMID 31267705, 33961781]; MRPS11 (IntAct/BioGRID) [PMID 26186194, 28514442, 33961781]; NUAK2 (IntAct/BioGRID) [PMID 28514442, 33961781]; PDCL3 (BioGRID) [PMID 33961781]; PDRG1 (BioGRID) [PMID 26186194, 33961781].
DCAF5 interacts with PFDN1 (IntAct/BioGRID) [PMID 28514442, 33961781]; PFDN2 (BioGRID) [PMID 33961781]; PFDN4 (IntAct/BioGRID) [PMID 26186194, 28514442, 33961781]; PFDN5 (BioGRID) [PMID 26186194, 33961781]; PFDN6 (IntAct/BioGRID) [PMID 26186194, 28514442, 33961781]; PGAM2 (BioGRID) [PMID 33961781]; PIP5K1A (IntAct/BioGRID) [PMID 26186194, 28514442]; PIP5K1P1 (BioGRID) [PMID 33961781]; PLCD3 (BioGRID) [PMID 33961781]; PRKCE (BIND) [PMID 12223477]; PRKCH (BIND) [PMID 12223477]; PRKCZ (BIND) [PMID 12223477]; PRNP (BioGRID) [PMID 36543142]; PTPN21 (BioGRID) [PMID 27432908]; PYM1 (IntAct/BioGRID) [PMID 28514442, 33961781]; RBMX2 (BioGRID) [PMID 33961781]; RNF10 (BioGRID) [PMID 33961781]; RNF113A (BioGRID) [PMID 35819319]; RPS14 (IntAct/BioGRID) [PMID 28514442, 33961781]; RWDD2B (IntAct/BioGRID) [PMID 26186194, 28514442, 33961781]; SFRP4 (BioGRID) [PMID 26186194]; SIRT7 (BioGRID) [PMID 28886238]; SNAP91 (BioGRID) [PMID 33961781]; SNX29 (BioGRID) [PMID 33961781]; SOST (IntAct/BioGRID) [PMID 28514442, 33961781].
DCAF5 interacts with SOX2 (BioGRID) [PMID 30442713]; SP110 (BioGRID) [PMID 31753913]; SPATA24 (IntAct/BioGRID) [PMID 28514442]; SULF2 (BioGRID) [PMID 33961781]; SUPT6H (BioGRID) [PMID 33961781]; SYT2 (BioGRID) [PMID 33961781]; TACR3 (BioGRID) [PMID 33961781]; TCF25 (IntAct/BioGRID) [PMID 28514442, 33961781]; TCP1 (IntAct/BioGRID) [PMID 26186194, 28514442, 33961781]; TFPI2 (BioGRID) [PMID 33961781]; TRIM25 (BioGRID) [PMID 29117863]; TRIM67 (BioGRID) [PMID 36215168]; TRMT2A (BioGRID) [PMID 33961781]; TSGA10IP (IntAct/BioGRID) [PMID 26186194, 28514442]; TULP3 (BioGRID) [PMID 33187986]; TYW3 (IntAct/BioGRID) [PMID 28514442, 33961781]; UBC (BioGRID) [PMID 16196087]; VAPA (IntAct/BioGRID) [PMID 30021884]; VBP1 (IntAct/BioGRID) [PMID 26186194, 28514442, 33961781]; VHL (IntAct) [PMID 32814053]; ZNF816 (IntAct/BioGRID) [PMID 28514442, 33961781].
DCAF5 is in a complex with CUL4A (IntAct) [PMID 14681455, 29691401, 30442713]; CUL4B (IntAct) [PMID 14681455, 29691401, 30442713]; DDB1 (IntAct) [PMID 14681455, 29691401, 30442713]; RBX1 (IntAct) [PMID 14681455, 29691401, 30442713].